Organism: Homo sapiens
Source: Harmonizome dataset Reactome Pathways 2014
Set type: pathway

Genes (7):
MAPKAPK2, ATF1, RPS6KA1, RPS6KA5, CREB1, RPS6KA3, RPS6KA2

Gene set: CREB phosphorylation
Link: http://www.reactome.org/PathwayBrowser/#/R-HSA-199920
